# TG(18:3(6Z,9Z,12Z)/22:4(7Z,10Z,13Z,16Z)/18:4(6Z,9Z,12Z,15Z))

Organism: Homo sapiens
Source: Harmonizome dataset HMDB Metabolites of Enzymes
Set type: metabolite
Association: protein-metabolite associations by manual literature curation
Measurement: association by literature curation

Genes (34):
- MOGAT2 (monoacylglycerol O-acyltransferase 2)
- PNPLA4 (patatin like domain 4, phospholipase and triacylglycerol lipase)
- LIPE (lipase E, hormone sensitive type)
- MOGAT3 (monoacylglycerol O-acyltransferase 3)
- APOB (apolipoprotein B)
- MOGAT1 (monoacylglycerol O-acyltransferase 1)
- PLB1 (phospholipase B1)
- CD36 (CD36 molecule (CD36 blood group))
- P4HB (prolyl 4-hydroxylase subunit beta)
- CPT1B (carnitine palmitoyltransferase 1B)
- APOE (apolipoprotein E)
- PNLIPRP2 (pancreatic lipase related protein 2 (gene/pseudogene))
- DGAT2 (diacylglycerol O-acyltransferase 2)
- APOA1 (apolipoprotein A1)
- LIPC (lipase C, hepatic type)
- CPT1A (carnitine palmitoyltransferase 1A)
- PNLIPRP1 (pancreatic lipase related protein 1)
- LIPF (lipase F, gastric type)
- PNLIP (pancreatic lipase)
- APOA5 (apolipoprotein A5)
- MTTP (microsomal triglyceride transfer protein)
- LIPA (lipase A, lysosomal acid type)
- CES1 (carboxylesterase 1)
- CETP (cholesteryl ester transfer protein)
- CPT2 (carnitine palmitoyltransferase 2)
- DGAT1 (diacylglycerol O-acyltransferase 1)
- MGLL (monoglyceride lipase)
- PNPLA3 (patatin like domain 3, 1-acylglycerol-3-phosphate O-acyltransferase)
- CEL (carboxyl ester lipase)
- LPL (lipoprotein lipase)
- SLC27A1 (solute carrier family 27 member 1)
- APOC3 (apolipoprotein C3)
- APOA4 (apolipoprotein A4)
- LIPG (lipase G, endothelial type)

Link: http://www.hmdb.ca/metabolites/HMDB53147
